Disease: attention deficit-hyperactivity disorder, susceptibility to, 7
Species: Homo sapiens
Database: GenCC gene-disease validity submissions
Identifier: MONDO:0013076

Genes (1):
- TPH2 (tryptophan hydroxylase 2): limited (autosomal dominant, PanelApp Australia) PMID:18347598
